# regulation of telomerase activity

Organism: Homo sapiens
Source: Harmonizome dataset GO Biological Process Annotations 2015
Set type: biological process

Any process that modulates the frequency, rate or extent of telomerase activity, the catalysis of the reaction: deoxynucleoside triphosphate + DNA(n) = diphosphate + DNA(n+1). Telomerases catalyze extension of the 3'- end of a DNA strand by one deoxynucleotide at a time using an internal RNA template that encodes the telomeric repeat sequence. (Gene Ontology, GO_0051972)

Genes (14):
PIF1, GREM1, KLF4, TERF1, WRAP53, PML, GRHL2, CERS1, POT1, PPARG, ACD, MEN1, PINX1, PARM1

Link: http://amigo.geneontology.org/amigo/term/GO:0051972
